Organism: Mus musculus
Source: PANTHER Pathway, Enrichment Map gene sets
Note: members projected from human orthologs

Genes (1):
- Hdc (histidine decarboxylase)

Pathway: Histamine synthesis
Identifier: P04387
